Gene group: MicroRNA MIR203 family (MIR203)
Species: Homo sapiens
Database: HGNC gene groups
Description: In molecular biology miR-203 is a short non-coding RNA molecule. MicroRNAs function to regulate the expression levels of other genes by several mechanisms, such as translational repression and Argonaute-catalyzed messenger RNA cleavage. miR-203 has been identified as a skin-specific microRNA, and it forms an expression gradient that defines the boundary between proliferative epidermal basal progenitors and terminally differentiating suprabasal cells. It has also been found upregulated in psoriasis and differentially expressed in some types of cancer. References: PMID:19759552.
Identifier: HGNC group 1723
Parent terms: subgroup of MicroRNAs (MIR)

Members (2):
- MIR203A (microRNA 203a)
- MIR203B (microRNA 203b)
